miRNA transcription
Arabidopsis thaliana, Gene Ontology annotations

The cellular synthesis of microRNA (miRNA) transcripts. MicroRNA genes are synthesized as primary (pri) miRNA transcripts and subsequently processed to produce the ~22nt miRNAs that function in gene regulation.

Identifier: GO:0061614
Synonyms: microRNA gene transcription; miRNA gene transcription; pri-miRNA transcription by RNA polymerase II; pri-miRNA transcription from RNA polymerase II promoter; primary miRNA gene transcription
Parent terms: is a DNA-templated transcription; is a miRNA metabolic process
Aspect: biological process
Evidence codes: IMP mutant phenotype

Genes annotated directly (1):
- BNS (bonsai): involved in, IMP PMID:21441434
